MMAA (Homo sapiens): relations recorded in curated interaction databases

MMAA interacts with H1-1 (IntAct/BioGRID) [PMID 30021884]; INS (BioGRID) [PMID 32457219]; MMUT (IntAct/BioGRID/HPRD) [PMID 16641088, 20876572, 28497574]; SIRT4 (IntAct) [PMID 25525879]; TRIM67 (BioGRID) [PMID 36215168].
MMAA is in a complex with MMUT (CORUM) [PMID 20876572].